Disease: glucocorticoid deficiency 4 with or without mineralocorticoid deficiency
Species: Homo sapiens
Database: Rat Genome Database disease ontology annotations
Description: A familial glucocorticoid deficiency that has material basis in homozygous or compound heterozygous mutation in the NNT gene on chromosome 5p12.
Identifier: DOID:0061243
Synonyms: GCCD4; Glucocorticoid Deficiency 4
Parent terms: is a autosomal recessive disease; is a familial glucocorticoid deficiency; is a Adrenal Insufficiency
Evidence codes: IAGP association of genotype and phenotype

Genes annotated directly (1):
- NNT (nicotinamide nucleotide transhydrogenase): IAGP from ClinVar; IAGP from OMIM; IAGP from ClinVar PMID:25741868; 2 more
